DB7(WBbt:0004840)
Caenorhabditis elegans, WormEnrichr library Anatomic Associations WormBase 2018

Set type: genes associated with an anatomical structure

Genes (9):
unc-17, crim-1, efn-2, cho-1, cfi-1, dbl-1, unc-129, ace-2, vab-7
